cisplatin
Homo sapiens, Harmonizome dataset Phosphosite Textmining Biological Term Annotations

A diamminedichloroplatinum compound in which the two ammine ligands and two chloro ligands are oriented in a cis planar configuration around the central platinum ion. An anticancer drug that interacts with, and forms cross-links between, DNA and proteins, it is used as a neoplasm inhibitor to treat solid tumours, primarily of the testis and ovary. (Chemical Entities of Biological Interest Ontology, CHEBI_27899)

Set type: biological term
Association: protein-biological term associations by occurrence of biological term in abstracts of publications describing phosphosite on protein
Measurement: association by text-mining

Genes (74):
STAT6 RB1 CLDN7 CDKN1B ZNHIT1 STAT3 RPS6KA1 MDM2 CTBP1 H2AX ATM POLH STAT5A SYK NBN HSPB1 H3C1 EIF4EBP1 PRKCD AKT1 CDKN1A MAPKAPK2 GSTP1 XIAP GSK3B
RELA LGALS3 STAT1 EGFR TP73 GSK3A RASSF1 MAPK1 PDHA1 RPA2 CHEK1 MTOR CDC25C URI1 CDK1 MAP3K5 NFE2L2 H3-3A HTRA2 RPS6 SHC1 TP63 SRC MAPK3 BAX
E2F1 MYC TP53 PLSCR1 ATF4 MAPK8 MYOD1 BCL2 CHEK2 MAPK14 PTEN ABL1 BAD ADD1 POLR2A YAP1 BIRC5 PTK2 HSP90AA1 CHUK RPS6KB1 SMC1A RAD51 CDKN2D
